# LAMTOR2

Organism: Homo sapiens
Source: Harmonizome dataset Pathway Commons Protein-Protein Interactions
Set type: interacting protein
Association: protein-protein associations from low-throughput or high-throughput protein-protein interaction data
Measurement: association by data aggregation

late endosomal/lysosomal adaptor, MAPK and MTOR activator 2. The product of this gene is highly conserved with a mouse protein associated with the cytoplasmic face of late endosomes and lysosomes. The mouse protein interacts with MAPK scaffold protein 1, a component of the mitogen-activated protein kinase pathway. In humans, a mutation in this gene has been associated with a primary immunodeficiency syndrome, and suggests a role for this protein in endosomal biogenesis. Multiple transcript variants encoding different isoforms have been found for this gene. [provided by RefSeq, Feb 2009] (NCBI Entrez Gene Database, 28956)

Genes (21):
- ABCB10 (ATP binding cassette subfamily B member 10)
- CPNE8 (copine 8)
- DYNLRB1 (dynein light chain roadblock-type 1)
- ECE1 (endothelin converting enzyme 1)
- FLOT1 (flotillin 1)
- HNF4A (hepatocyte nuclear factor 4 alpha)
- ILF3 (interleukin enhancer binding factor 3)
- LAMTOR1 (late endosomal/lysosomal adaptor, MAPK and MTOR activator 1)
- LAMTOR3 (late endosomal/lysosomal adaptor, MAPK and MTOR activator 3)
- LAMTOR4 (late endosomal/lysosomal adaptor, MAPK and MTOR activator 4)
- LAMTOR5 (late endosomal/lysosomal adaptor, MAPK and MTOR activator 5)
- MAP2K1 (mitogen-activated protein kinase kinase 1)
- MRPS21 (mitochondrial ribosomal protein S21)
- MTOR (mechanistic target of rapamycin kinase)
- RPTOR (regulatory associated protein of MTOR complex 1)
- RRAGA (Ras related GTP binding A)
- RRAGB (Ras related GTP binding B)
- RRAGC (Ras related GTP binding C)
- RRAGD (Ras related GTP binding D)
- SDHB (succinate dehydrogenase complex iron sulfur subunit B)
- UBC (ubiquitin C)

Link: http://www.ncbi.nlm.nih.gov/gene/28956
